# protein processing (GO:0016485)

Organism: Drosophila melanogaster
Source: FlyEnrichr library GO Biological Process GeneRIF Predicted zscore
Set type: genes predicted for the term from their co-expression with genes already linked to it

Genes (15):
pnut, Prp40, gammaTub23C, rump, Lam, pzg, Chro, egg, Cbp80, pon, wls, Atac2, Cap-D2, CtBP, Wnt5
